# rheumatic disease

Organism: Homo sapiens
Source: Harmonizome dataset DISEASES Experimental Gene-Disease Association Evidence Scores
Set type: disease
Association: gene-disease associations by integrating evidence from experimental studies
Measurement: genetic association by data aggregation from genome-wide association and other genetic association studies

Genes (26):
HLA-DPA1, STAT4, HLA-DQA1, TNPO3, NOTCH4, PSORS1C2, PSORS1C1, TNIP1, MICB, MICA, TNXB, ATF6B, ZC3H10, HLA-DQA2, PRRC2A, PRRT1, SOX5, HLA-DPB1, CDH7, HLA-DPB2, HSPA1L, IRF5, MUC21, GRB10, CD247,
WHR1
